Kinase: DAPK3 (death associated protein kinase 3)
Species: Homo sapiens
Database: KEA3, prePPI library
Content: binding partners predicted by PrePPI

Interacting proteins (688):
ASB6, LMTK1, GRK5, HSP90AB1, PPFIA4, SMG5, PRKCZ, RCOR1, DGKZ, PLK5, CDC42BPG, COQ8B, PPFIA3, MAST3, HSP90AA1, NEDD4L, PEAK1, MYO3B, RIPK2, CEP170, PTK6, STK10, SGK3, IQGAP1, GRB14,
HIPK1, HGS, LYN, ANKRD24, KAT5, RPS6KB1, NIM1K, SBK2, YWHAZ, TERF1, TGFBR1, MAST1, TRIB1, ANKRD52, GPS2, PHKG1, NEK3, ANKRD9, RPS6KA2, UBE2D3, PLS3, TGFBR2, SHC1, ERBB3, EZR,
ITK, CNPPD1, MAP3K14, CDK10, DYRK2, CAMK1, MYL12B, PAK1, PRKAR2B, PRP4K, DCLK3, ROCK1, GRK7, SIN3A, PRKAB1, MIB1, RIOK1, RET, MAPKAPK3, CCNB1, WNK4, PKM, EHMT2, PPP1R12C, HIRA,
MAP3K7, MAPK6, YWHAH, CDK9, STRADA, CSNK1G3, MDM2, IKBKB, TTBK2, DCLK2, PRKX, LCK, ARMC5, EGFR, CDK20, MASTL, NEK2, IRS2, CDK18, IBTK, STAT1, NFKBIE, PRKCD, MAP3K9, SQSTM1,
TSSK2, CDC42BPB, UACA, PRKAR1A, GNA11, MYC, PRKCH, TCP10L, RSF1, FYN, STAT5A, SBK1, EIF2AK2, PPP1R13B, APP, AGAP3, JAK3, RPS6KC1, TPM1, LMNA, MAPK8, EMSY, USH1G, ERN1, KIT,
PKMYT1, STK36, WEE1, PRAG1, HDAC4, FKBP1A, MOK, PTPN11, CSK, BCL2L13, MAPRE1, PNCK, LIMK1, ARHGEF18, ATF4, AKT2, OXSR1, CSNK1G1, MAP4K5, TSSK3, SIK3, CDK5R2, STK32A, STK38, MYLK2,
CLK4, KDM4B, RPS6KL1, SCYL1, TADA3, TRIB2, CFL1, MAPK15, TNIK, SGK1, CUL3, FGFR4, ACVR2B, AMHR2, TESK1, ANKEF1, BRPF1, CLK3, ING5, IRAK1, SGK2, BRSK2, ESPN, NFKBIZ, PPP1R12A,
CDK11A, MAPKAPK2, NEK9, RAI14, AK3, NOTCH1, ASB11, SYNPO, HMGA1, STK17A, MAP3K4, CSNK1E, MAP3K6, STK38L, CSNK1A1, WDR5, CHEK1, MYO18A, AURKC, IRAK4, PLK1, MAP4K3, CCNA2, ARAF, SIK2,
MAP2K1, CDK14, PLK4, ALPK2, MAPK13, FEM1A, CAMK2A, DYRK4, STK4, CALML3, PHKG2, LRRK2, CSNK1G2, PPP1R16A, ULK2, CDKL3, EPHB4, PPP1CB, CBX4, DEDD2, YWHAB, CAMKK1, MYO5C, YWHAQ, SNCA,
CAMKV, ANKK1, TESK2, ROR1, TSSK4, MKNK2, CAMTA2, MYO19, HIPK3, ACVR1B, CDK13, NACC1, SBK3, PRKY, TSSK6, PIM1, MAP4K1, NOTCH4, UNC13D, PIK3R2, TRIM28, SRMS, DEDD, ANKS3, GPANK1,
VRK1, CEP104, PRKAA2, PAK6, BAG3, FBXW5, CHUK, DAPK1, MAP2K3, CILK1, CDK2, DBNL, CDK5R1, MET, MATK, GNAQ, EHMT1, LAMB1, CDK5, EPHB6, MAP3K20, BLK, RHOA, NOTCH3, STK40,
EIF2AK1, MAPKAPK5, BTRC, NRK, MYLK3, PDPK1, CDKN2A, INPPL1, HSF1, MAP3K13, FLNA, CTDP1, NEK11, STK26, MAP2K7, ALK, MTA2, TFPT, GNAS, CLIP3, PXK, CNTRL, TAOK2, MAP2K2, LIMA1,
TNK2, PAK2, INSRR, ACVR1C, RPS6KA4, PKN3, TSG101, STK25, CIT, CELSR1, ANKRD37, CCNG1, GUCY2F, ULK4, CASP8, CDK16, MAP3K21, PRKCI, CDK17, LATS2, PPP1R27, JAK1, RABL3, CDK4, DUSP10,
IGF1R, SAP30BP, PRKD1, ZDHHC17, STK11, NR4A1, CSNK1D, SART1, CLK2, TP53BP2, MAPK11, CDKN2C, PHLDA3, NFKBID, TLK2, NEK10, CXXC1, ABL1, CAMK1D, EPHA10, ASB1, STK3, ARHGAP23, GAK, ASB10,
TRIB3, PTK2B, RAB24, WNK3, HDAC6, NTRK1, FGFR3, MAP3K8, OBSCN, PRKCQ, CUL1, PCM1, CHD3, SPEG, FGFR1, NAB2, CREBBP, BAHD1, HIPK4, AGAP1, LMTK3, GRIN1, ESYT2, CASK, MAP2K4,
PDPK2P, ARRB2, VDR, SOCS3, TUBB, RIPK1, PIM2, AKT1, BAD, PRKD3, CEP128, ARHGAP27, BCL3, PRKAG1, GIT1, LTK, VAV3, COQ8A, HUNK, PDGFRB, ANKRD54, CASP10, SUPT6H, PLK3, SAFB,
BCL2L1, ELAVL1, RPS6KA3, VCP, SMARCC1, RAD23B, RBBP4, MAPK12, SRPK2, MAST2, BRCA1, TERF2, HDAC7, ATM, HDAC1, TRIO, IKBKE, MYL10, RBM14, PRKCG, NRBP1, TLK1, AATF, NOTCH2, RPS6KA1,
MAPK7, BAIAP2, ASB8, SEC61A1, CDK3, CTR9, NUAK1, PRKAR2A, RAC1, MARK2, MAP3K1, DAPK2, SRPK1, STK16, SLK, ERN2, PAK4, MYLK, NFKBIL1, CDC37, BAZ1B, PAWR, VAV1, WNK2, CAPZA2,
GRK4, RND1, H2AX, CCND3, CAMKK2, KSR2, PLK2, YWHAG, CSNK2A1, MAK, STAT5B, HSPA4, STK32C, MAP3K3, GRK2, CAPN1, MAP3K11, GNB2, PRKACG, STAT3, DDR2, PRKCB, MAPK9, RAF1, SUPT5H,
MPHOSPH8, UBN1, PEA15, BAP1, DCLK1, CDKL1, STK35, SIK1, PSKH1, SRC, NEK5, PKN2, SNRK, STK17B, STK33, SMARCA4, CDK8, CHEK2, CFAP298-TCP10L, HMG20B, MAP4K2, ARHGEF17, LATS1, TEC, PML,
NPM1, MINK1, GAS7, CCNE1, GRK1, CDKN2D, SPTAN1, NFKB2, MAST4, AAK1, PRKG1, MEN1, CDC42BPA, AURKB, AR, SIRT1, MAPK1, NINL, UHMK1, MELK, GSK3B, HP1BP3, TTBK1, ULK1, FES,
AURKA, BARD1, MAP4K4, MKNK1, BMPR1B, VAV2, RB1, LRRK1, CDK11B, NUAK2, FRK, RIPK3, MYH9, HRAS, NEK4, RPS6KA5, RPS6KB2, PRKG2, EPHA2, PRKCA, CAMK2G, MAP3K5, ILK, CDKN1A, CDKL2,
DDX3X, MAP3K10, NPR1, SFN, MARK4, ANKRD65, HDAC5, PAK3, ROCK2, RPS6KA6, GRK6, STK32B, DYRK1B, ARHGEF2, GTF2F1, OS9, ABL2, TAOK1, WDR1, SYK, PKN1, TEX14, PRKACA, GNB1, DVL1,
DYRK1A, EP300, NLK, MAPK3, PRKACB, PRKCE, TAOK3, CDK15, MAPK14, MAP2K5, NEK6, SCYL2, ANKRD40, MAP3K2, ERBB2, RPL34, RAD21, STK31, AKT3, YWHAE, FN1, ABTB2, NFKBIB, TNKS2, SMARCC2,
MAPK4, BMPR2, TRAF2, DMPK, MAP3K12, SOCS1, IKBKG, EPHA1, KSR1, RHOD, MIB2, PRKD2, CCND1, CTNNB1, PRKAR1B, SYMPK, MAPK8IP3, RHOC, UNC5A, ULK3, LIMK2, HIPK2, NCOR2, FKBP4, MARK3,
ANKRD34B, HECTD1, RELA, DSTYK, RIOK3, BABAM1, CRKL, STK39, MMS19, FGFR2, DAPK3, CCNG2, NEK8, HCK, VRK3, CSNK2A2, UBE2E1, BMX, STK24, CCNF, TSSK1B, DDR1, SMAD3, PTK7, TP53,
DHX37, PYGO2, RAB27A, GRB2, MADD, PAK5, CDK1, IRAK2, MAP2K6, BTK, BUB1, BCORL1, FLT4, STKLD1, PDGFRA, KALRN, DYRK3, PPP2R1A, GUCY2D, RYK, CAMK2D, GNAI2, GSK3A, FADD, MBD3,
PIM3, PVR, PSKH2, JAK2, TRAF6, BMPR1A, DAXX, PRKAA1, MOS, CAMK2B, BUB1B, ACTN1, ACVR1
